# cell cortex

Organism: Nakaseomyces glabratus CBS 138
Source: Gene Ontology annotations
Aspect: cellular component
Evidence codes: IEA electronic annotation

The region of a cell that lies just beneath the plasma membrane and often, but not always, contains a network of actin filaments and associated proteins.

Genes annotated directly: located in, IEA (7):
- CAGL0F04829g
- CAGL0F05269g
- CAGL0H10516g
- CAGL0I04950g
- CAGL0K00297g
- CAGL0K12606g
- STE2 (alpha-factor pheromone receptor STE2)

Further genes annotated to more specific terms (82):
ACT1 BMH1(B) CAGL0A03718g CAGL0A03872g CAGL0B02035g CAGL0C00517g CAGL0C02453g CAGL0C05599g CAGL0D01474g CAGL0D05808g CAGL0E03201g CAGL0E03564g CAGL0F00275g CAGL0F00517g CAGL0F00671g CAGL0F01397g CAGL0F05885g CAGL0F07491g CAGL0G02805g CAGL0G02827g CAGL0G03047g CAGL0G03509g CAGL0G03773g CAGL0G04895g CAGL0G06358g
CAGL0G06754g CAGL0G08822g CAGL0G09735g CAGL0G10065g CAGL0H00891g CAGL0H06281g CAGL0H09438g CAGL0I00418g CAGL0I01188g CAGL0I05786g CAGL0I07029g CAGL0I07249g CAGL0I08833g CAGL0I09064g CAGL0I09218g CAGL0J00693g CAGL0J03168g CAGL0J03674g CAGL0J03872g CAGL0J04466g CAGL0J08206g CAGL0J08228g CAGL0K01133g CAGL0K01595g CAGL0K02783g
CAGL0K03487g CAGL0K05203g CAGL0K08404g CAGL0K10318g CAGL0K12892g CAGL0L07788g CAGL0L08338g CAGL0M01650g CAGL0M02189g CAGL0M05357g CAGL0M10153g CAGL0M10571g CAGL0M11396g CAGL0M11968g CAGL0M12595g CAP2 CBK1 CNA1 COF1 CRN1 ERG11 FKS1 GLC7 KAR2 KAR3
PFY1 PIL1 RAS1 RHO1 ROM2 SKT5 STE6

Identifier: GO:0005938
Parent terms: is a cytoplasm; part of cell periphery
Child terms with annotated genes: exocyst (2); septin ring (5); cortical cytoskeleton (42); septin complex (4); cleavage apparatus septin structure (5); cortical endoplasmic reticulum (9); endocytic patch (14); cortical dynamic polarity patch (8); cell cortex region (49)
